Pseudo-fractures
Homo sapiens, Human Phenotype Ontology gene annotations

A band of bone material of decreased density forming alongside the surface of the cortical bone with thickening of the periosteum. Callus formation in the affected area is common and gives the appearance of a false fracture.

Identifier: HP:0100036
Synonyms: Looser zones
Parent terms: is a Abnormal cortical bone morphology

Genes with this phenotype in their diseases (2):
- DMP1 (dentin matrix acidic phosphoprotein 1): Autosomal recessive hypophosphatemic rickets (ORPHA:289176, frequent)
- ENPP1 (ectonucleotide pyrophosphatase/phosphodiesterase 1): Autosomal recessive hypophosphatemic rickets (ORPHA:289176, frequent)
